Factor: Foxa2 (forkhead box A2)
Organism: Mus musculus
Source: ChIP-Atlas target genes
Method: ChIP-seq peaks within 1 kb of the transcription start site, averaged over public experiments; at most 1,000 genes are listed

Genes ranked by mean peak score (1000):
Max Trib1 Hspbp1 Tspan4 Zfp212 Septin7 Dhx37 Ric8a Bet1l Macrod1 Crebl2 Btbd8 Mcm7 Ap4m1 Klhl18 Kif9 Lysmd2 Tmem259 Wdr48 Zfp282 Tfap4 Fcho2 Hibadh Hexim2 Adipor2
Iba57 Lin52 Aldh6a1 Tgif1 Ccni 2010109A12Rik Txnl4b Dhx38 Ect2 Ttc33 Marchf2 Lrp1 Letm2 Etv5 Sh3d19 Tmem243 Cpeb3 Marchf5 Pi4k2a Deptor Vps13b Otud1 Selenop Hbp1 Kiz
Zfp874b Taf4 Herpud1 Psmf1 Trmt13 Oxsm H2az2 Cox20 Pot1a Prrt1b Fbxo6 Aacs Ttc7b Cnnm3 Kctd14 Kxd1 Il4ra Kif20a Brd8 Ciao3 Nt5c3 Apof Ndufs1 Eef1b2 Ropn1l
Ezh1 H2-T24 Ubb Ubald2 Mtmr14 Pls1 Gsdmd Isg20 Zfp36l2 Eola1 Rab20 Eif1 Stard10 Plekha5 Frat1 Cbll1 Ergic3 6430550D23Rik Ngef Neu2 Clpx Coa4 Hspa4l Bcas3 Rnase4
Ang Hnf1a Maml3 Cald1 Yipf4 Zfp91 Lpxn Anks3 Dnaaf8 Dusp6 Klf9 Ccne2 Frat2 Apon Tcp11l2 Hdac7 Tbx3 Uhrf2 Pag1 Nsmce4a Xpo7 Foxp2 Phaf1 Mon1a Ncaph
Ss18l2 Srebf1 Serinc1 Atp6v0e AW146154 Arih2 Dhx32 Mrpl45 Pnrc1 Percc1 Foxq1 Amfr Txnip Med23 Kdm5c Naaladl2 Rpp14 Htd2 Ino80d Gata6 Acvr1 Cln8 Cited2 Eif2d Arhgap12
Ubald1 Ubxn6 Por Hmgb1 Uroc1 Hdgfl2 Ccnd3 Cox14 Ibtk Atp11c Dmxl1 Slc25a23 Wfikkn1 Serpine1 Abhd4 Pdik1l Lrrc58 Tbc1d17 Akt1s1 Smim15 Pim1 Ccdc15 Ppp2r5e Pop7 Ramac
Dusp10 1700056E22Rik Klf7 Cfap20 Slco2a1 Junb Atf6 Pcnt Prpsap1 Asmt Ythdc1 Vps26b Ncapd3 Marchf6 Mal2 Rassf6 Serpina11 Akt2 Copg1 Alyref2 Rita1 Ddx54 Maz Prps1 2900026A02Rik
Slc39a10 Trim14 Sec62 Btg1 Ubxn10 Ndrg2 Gemin5 Hyi Rab18 Vps36 Serpinb9 Rp9 Tbrg4 Cdc5l Ralbp1 Itgb5 Nek7 Dipk1a Cep120 Ghitm Zfp395 Prkdc Mcm4 Zfp292 Mllt3
Efna1 Paip2b Zfx Fhit Tnip3 Slc41a3 Zfp408 Dct Zfp975 Thg1l Rrp12 Nacc2 Foxa2 Fam53c Pik3ca Tmem71 Ugt2b34 Ehmt1 Gfpt1 Stk38l Sec23ip Cpvl Nme6 Sspn Sox12
Rmnd5a Rsbn1l F2 Ccl9 Cx3cr1 Klf5 Atg12 Ap3s1 Pcbd1 Ankrd13c Kcnk16 Or8u8 Smim31 Gfod1 Zmynd11 Gpr19 Kif21a Dennd2c Coq8a Clk1 Cutal Cdadc1 Stard3 Oasl1 Wdr46
Pfdn6 Larp1 Gsn Card6 Vwa2 Slc36a4 Zfhx4 Ank3 Serinc3 Rif1 Phlda1 Gcnt2 4930503B20Rik Atxn7l1 Fnbp1l Suox Zscan26 Mkx Aox1 Nub1 Slc29a1 Ccdc28a Zswim4 Rabgap1 Cp
Tnrc18 Gm33989 Fign Ttk Zbtb2 Tsg101 Capn10 Garin5a Emc10 Lims1 Cyth1 Kdm6a Tnfsf15 Cic Prcc Mettl17 Il33 Mthfs Tmem140 Ahcyl2 Fam107b Spty2d1 Tcf4 Camk1g Tmcc3
Podxl Smim8 Prag1 Bcar3 Ndufb1 Nhsl3 Il18 Bco2 Asb4 C1rl Rbbp5 Vkorc1 Pld2 Sult1d1 Ndufaf1 Mllt10 Dhx40 Skic3 Arsk Tlcd5 Rsrc1 Phlpp1 Tor1aip1 Rora Sqor
Ercc3 Plpp3 Or9m1b Agrn Ifit3b Atp5mc2 Smim3 Dek Erln Inmt Bltp3b Tmem183a Mndal Frs2 Fbxl3 Ing1 Sash1 Gpr146 Lipa Ppp1r15a Plekha4 Spata1 Gng5 Ypel3 Rorc
Stard13 Bcl2 Klhdc8b Ccdc71 Peli2 Cpn1 Klhdc8a Abhd15 Ccdc68 Popdc2 Tmpo Hspa1b Abcc6 Ccdc30 Megf9 H3c6 Trp53inp2 Zfp868 Gna14 Msantd2 Ndufs8 Zranb1 Polr2a Amy1 Zbtb37
Cd300e Slc35d1 Oga Lyn Enox2 Pdcd4 Mical3 Mthfsl B3gnt3 Tspyl1 Smco4 Fam53b Arrb2 Fgb Klhl1 Mief1 Rnf39 Becn1 Apob Hectd4 Gstz1 Rpl7l1 Arl14ep Zer1 Dram2
Cept1 Tusc2 Gm527 Sorbs3 Scaf8 Oxr1 Myh14 Tmem52b Polg Lsm6 Bsdc1 Tut4 Polr3b Nr0b2 4833420G17Rik Knop1 Iqck Osr2 Galnt3 Xpa Retreg2 Cnppd1 Klhl15 Slc40a1 Sfxn3
Wdr45 Rnf103 Btg2 Pcmtd2 E2f3 Atoh8 Cxxc4 Fkbp5 Ndufa6 Dyrk4 H2bc14 Cbfa2t3 Kpna2 Spag7 Anxa8 Ndst1 Mbnl2 Ccdc66 Tlnrd1 Pdxdc1 Mpv17l Fitm2 Dapk3 Spdef Slc67a1
Il1rn Lmo4 Sorbs2 Rcc1l Ablim1 Mapk3 Zbtb10 Nr2c1 Mysm1 Bcl2l11 Rplp0 Depp1 Galt Klf10 Slc46a3 B230219D22Rik Zfp949 Zc3h13 B4gat1 Ppwd1 Cenpk Zfp362 Bnip1 Lkaaear1 Tbpl1
Nfyc Agmo Atf2 Tymp Serpind1 Epm2a Akap1 Mat2b Exph5 Cyp2s1 Nptn Ccdc77 Rps29 Inppl1 Vps37c Osbpl1a Clcc1 Pbld1 Ndufv1 Plekhm3 Ifit3 Lrrc51 Klhl24 Hsd17b2 Tpd52
Slc25a45 Slc12a9 Prdx6 Osbpl2 Stat6 Sfi1 Dnajc24 Slc9d1 Dcun1d2 Samd4b Iqgap3 Luc7l2 Tmem191 Gins2 Tle4 Lnpep Utp25 Pdk4 Nfatc2 Tsc22d4 Il1r1 Fezf1 Hes6 Ctbp2 Pml
Ggnbp2 Igfbp4 Igfals Gfus Tmem229b Tmem219 Herpud2 Casp2 Ninj1 Defb29 Gmfg Pxk Apoh Dars2 D17H6S53E Spink1 Phf8 Tut7 Dynlt2a2 Dynlt2a3 Chmp6 Tor1aip2 Ikbkg Copb1 Mrpl34
Steap1 Stag2 Hyal1 Chic2 Prr5l Dhx8 Snx1 Bmp6 C9 Cfap126 Tet2 Tcte3 Lcat Lsr Fam187b Sox6 Scp2 Tbc1d16 Ccdc40 A630076J17Rik Lrrc36 Mpc2 Patj Setd3 Ing3
Pyroxd1 Cnot8 Mbd1 N4bp1 Ears2 Zfp932 Trappc6a Bloc1s3 Stk17b Fas Cog3 Agbl5 Albfm1 Prrc2a Wdr62 Klf6 Nmt1 Ulk2 Ccnk Akr1c13 Mgst2 Drc8 Xrn2 Raet1e Pde1c
Pard3 Ifi203 Prpf38a Orc1 Vps51 Polm Snapin Rcc1 Eogt Nkiras2 Slc6a12 Rnf149 Sqstm1 Cdkn2aip Atosa Gabarapl2 Pik3cb Baz2a Scrn1 Cish Gjb4 Rwdd3 Zscan25 Trim23 Trappc13
Shld3 Clec2g Taf4b C8b Flywch1 Rin2 Wdr73 Unc50 Coa5 Cryzl1 Cradd Dnajc11 Ifi204 Mrps10 Nop14 Grk4 Myo10 Ccdc33 Fyco1 Tpp2 Cyp2a22 Brd3 Suds3 Edem2 Abtb1
Cdk2ap2 Proser2 Rock1 Rbis Adgrf5 Edc3 Nedd4l Usp22 Pir Entpd6 Rsl1 Ncoa4 Mmp13 D3Ertd751e Wipi1 F11 Acadl Emb Il34 Atg9b Etl4 Ermardl1 Tpk1 H4f16 Rwdd2a
Pgm3 Inf2 Rbfox2 Pls3 Hjurp A730008H23Rik Bcdin3d Acox2 Psap Prr15l Rbm41 Tbc1d15 Cables2 Supt4a Slit2 Fbxo22 Zfp27 Omd Pde4b Nudt5 Cdc123 Cnot6 Slc38a3 Cthrc1 Nde1
Plppr2 Zbtb5 Avl9 Slu7 Fra10ac1 Kmt5c Wnt5a Pax6 Alkbh8 H3c11 Arl14 Zfp790 Tshz2 Papss1 Eapp Lrrc8b Ftl1 Sdcbp Hnf4a Dppa3 Ttll10 Colgalt2 Clock Edn1 Chrdl2
Zfp397 Dcaf11 Sdcbp2 Ermard Grb2 Dlgap1 Usp6nl Nedd1 Chchd5 2210016L21Rik Fzd5 Zfp84 Uqcc6 Pnma1 Fbxo30 Scyl2 Nr1h4 Rad51d Capn9 Zfp963 Proc Rad21 Fcgr4 Gipc1 Dcaf6
Thpo Heph Vill Utp11 Gabarapl1 Clcn3 Atg2a Ikbkb Atf7ip St6gal1 Polk Eif4ebp2 Cyp2d26 Dynlt1b Chek1 Bcl7b Aktip Sec14l1 Serpina1b Tmem203 Ndor1 Myo1h Ptch1 Dido1 Virma
D030056L22Rik Smim38 Lpar1 Psen2 Cep126 Eya1 Tmem179 Cert1 Ermardl2 Mxd4 Tprg1l Mtfr2 Ifit2 Prlr C1qa Neurl2 Ctsa Tnrc6b Ahsg Bbc3 Smc3 Clxn Spon2 Idh1 Rptn
Raet1c Raet1b Clps Wdr19 Fdxacb1 Cfap68 Abcb8 Akr1c12 Sec16b Knl1 Msh5 Psmb6 Mastl Gpr180 Cimip3 Thsd7a Angel2 AU040320 Lrrc74b Sec11a Pef1 Yme1l1 1600014C10Rik Zfp13 H4c4
Gtf2h3 Eif2b1 Clptm1 Tstd3 Hdhd5 Nr1d1 Ly6a Cplane2 Cyp2c70 Osbpl6 Sult2a8 Retreg1 Grk6 Rnasek Dynlrb2 Lbp Slc26a1 Dynlt1f Dynlt1c A130010J15Rik Rcan1 Eef2k Egln2 Ubl7 Shpk
Lpin1 Aldoc Rapgef3 Ldha Gbp2 EU599041 Nemp1 Sppl2a Mapre2 Rbpjl Dpysl3 Trim44 Zfp148 Hook2 Wasf2 Rnf139 Ces1e Hid1 H2ac19 H2ac18 Or9r3 Rnf168 Crbn C1galt1c1 Cilk1
Mfsd6 Per3 Ncdn Zbtb25 Zbtb1 Rsad1 Cbs Sgk3 Serpina1d Sec24c Snapc4 Slc30a7 Lrrc61 Extl2 Mrps17 Dhx30 Tcf23 Vps35l Mbtps1 Cyp2a12 Hic1 Gcc2 Zmym1 Tmtc2 Arap3
Scel Mrpl1 Brf2 Fam162a Mix23 Slc2a9 Tnfrsf14 Sema4c Fem1a Med24 Mertk Sycn Trim7 Gtf2i Rp1 Msrb1 Rdm1 Smim14 Piwil4 Bmpr1b Psmc2 Otop3 Xrcc4 Tmem167 Ccn6
Xrcc1 Rptor Lcorl Sbk1 Bub1 Dux Gm45927 Clk2 Tspan8 Chst15 Adi1 Hes1 Tex14 Nudcd3 Selenbp1 Gtf2a1 Blnk Serpinf2 Nog Dsc2 Hectd3 Cdc37 Babam1 H3c14 Zbtb40
Ly6g2 Clec2d Rnh1 Nyap1 Insr Rps23rg1 Brms1 Atp6v0b Mad2l1 Cacfd1 Neo1 Nfat5 Mpzl2 Hexim1 Prkcsh Odad3 Rps6ka5 Ncoa2 Cbx8 Gpn3 Fam216a Ecpas Tef Tlcd1 Sel1l
